GO term: carbamoyl-phosphate synthase complex
Species: Pseudomonas aeruginosa PAO1
Database: Gene Ontology annotations
Description: A protein complex that catalyzes the formation of carbamoyl phosphate; comprises a small subunit that binds and cleaves glutamine, and a large subunit that accepts the ammonia group cleaved from glutamine, binds all of the remaining substrates and effectors, and carries out all of the other catalytic events.
Identifier: GO:0005951
Synonyms: carbamoyl phosphate synthase complex
Parent terms: is a catalytic complex; part of cytoplasm
Aspect: cellular component
Evidence codes: IBA biological aspect of ancestor

Genes annotated directly (1):
- carA (carbamoyl phosphate synthase small subunit): part of, IBA
